PBX3_A549_hg19_2 (part 1 of 2)
Homo sapiens, Harmonizome dataset ENCODE Transcription Factor Binding Site Profiles

Set type: transcription factor binding site profile
Association: gene-transcription factor binding site profile associations by binding of transcription factor near transcription start site of gene in cell line
Measurement: transcription factor DNA-binding by ChIP-seq

Genes (3895):
AAAS, AACS, AAGAB, AAK1, AAMP, AARS1, AARS2, AASDHPPT, ABCA11P, ABCA15P, ABCA5, ABCA7, ABCB10, ABCB6, ABCB8, ABCD1, ABCD4, ABCF3, ABHD10, ABHD12, ABHD15, ABHD17B, ABHD2, ABHD4, ABHD5,
ABHD8, ABI1, ACAA1, ACACA, ACAD10, ACADVL, ACAP2, ACBD5, ACER3, ACLY, ACOT8, ACOX1, ACTB, ACTG1, ACTL6A, ACTMAP, ACTN1, ACTN3, ACTN4, ACTR1A, ACTR1B, ACTR2, ACTR3, ACYP1, ADAD2,
ADAM17, ADAM9, ADAMTS10, ADAMTS17, ADARB1, ADAT1, ADAT2, ADAT3, ADCK5, ADGRF3, ADI1, ADM, ADM5, ADNP, ADO, ADORA2B, ADPGK, ADPRM, ADPRS, ADRM1, ADSS1, AFF4, AFG2B, AFG3L1P, AFMID,
AFTPH, AGA, AGBL2, AGK, AGPAT1, AGPAT3, AGRN, AHNAK, AIDA, AJM1, AJUBA, AK2, AKAP1, AKAP10, AKAP13, AKAP5, AKAP8, AKAP8L, AKR1B1, AKR1B15, AKR1E2, AKTIP, ALDH16A1, ALDH18A1, ALDH1A1,
ALDH3A1, ALDH3A2, ALDH7A1, ALDOA, ALG11, ALG2, ALG3, ALG8, ALKBH2, ALKBH4, ALKBH5, ALKBH7, ALMS1, ALS2, ALYREF, AMD1, AMDHD1, AMDHD2, AMER1, AMH, AMIGO2, AMIGO3, AMOTL2, AMZ2, AMZ2P1,
ANAPC1, ANAPC11, ANAPC15, ANAPC16, ANAPC5, ANGPTL4, ANKHD1, ANKHD1-EIF4EBP3, ANKLE2, ANKMY2, ANKRD1, ANKRD11, ANKRD13D, ANKRD16, ANKRD18A, ANKRD27, ANKRD39, ANKRD40, ANKRD46, ANKRD54, ANKZF1, ANLN, ANO10, ANO8, ANOS1,
ANP32A, ANP32B, ANP32E, ANTKMT, ANXA2, AP1G1, AP1G2, AP1S3, AP2A1, AP2M1, AP3M2, AP3S1, AP3S2, AP4E1, AP4M1, AP5S1, AP5Z1, APH1B, API5, APLF, APOE, APOLD1, APOOL, APP, APPL1,
APRT, AQP11, AQR, ARAF, ARF6, ARFGAP2, ARFRP1, ARHGAP19, ARHGAP19-SLIT1, ARHGAP23, ARHGEF1, ARHGEF10, ARHGEF12, ARHGEF17, ARHGEF18, ARID1A, ARID1B, ARID2, ARID3B, ARID4A, ARIH1, ARK2N, ARL14EP, ARL15, ARL16,
ARL2BP, ARL3, ARL4A, ARL5B, ARL5C, ARL6IP1, ARL6IP4, ARL6IP5, ARL6IP6, ARL8B, ARMC6, ARMC7, ARMCX5, ARMCX5-GPRASP2, ARMH1, ARMH3, ARPC1B, ARPC4, ARPC4-TTLL3, ARPC5, ARPC5L, ARRDC1-AS1, ARRDC4, ARSD, ARSK,
ARVCF, ASAP1, ASB16-AS1, ASB7, ASCC1, ASF1B, ASH1L, ASH2L, ASPH, ASPM, ASPNAT, ASPSCR1, ASXL1, ATAD2, ATAD2B, ATAD5, ATE1, ATF1, ATF4, ATF5, ATF6, ATF6B, ATF7, ATG12, ATG16L2,
ATG9A, ATL2, ATL3, ATP10D, ATP1A1, ATP1A3, ATP2A2, ATP5F1B, ATP5F1C, ATP5F1E, ATP5MJ, ATP5PD, ATP6AP1, ATP6AP2, ATP6V0A2, ATP6V0B, ATP6V0C, ATP6V0D1, ATP6V0E2, ATP6V1D, ATP7B, ATPAF2, ATR, ATRAID, ATRIP,
ATRN, ATXN1, ATXN10, ATXN1L, ATXN2, ATXN2L, ATXN7L2, ATXN7L3, ATXN7L3B, AUP1, AURKAIP1, AURKB, AVEN, AVPI1, AZIN1, B3GALNT2, B3GALT4, B3GAT3, B3GNT9, B4GALT2, B4GALT7, B9D2, BABAM1, BACC1, BAD,
BAIAP2, BAMBI, BANF1, BARD1, BASP1, BASP1-AS1, BAX, BAZ1A, BAZ1B, BAZ2A, BBIP1, BBS1, BBS10, BBS12, BBX, BCAP31, BCAS3, BCDIN3D, BCL2L1, BCL2L11, BCL2L12, BCL3, BCL9L, BCS1L, BDKRB2,
BDNF-AS, BET1L, BHLHE40, BICRA, BIRC5, BIRC6, BLOC1S3, BMAL1, BMF, BMI1, BMP6, BMS1, BMS1P4, BNIP3L, BOD1L1, BORCS7, BORCS7-ASMT, BPGM, BPTF, BRAP, BRF2, BRICD5, BRIP1, BRIX1, BROX,
BRPF3, BRWD1, BRWD1-AS1, BSG, BTBD10, BTBD19, BTD, BTG1, BUB3, BUD13, BUD23, BYSL, BZW2, C11orf24, C11ORF48, C11orf68, C11orf91, C12orf57, C12orf60, C15orf40, C16orf46, C17orf75, C18ORF21, C18orf32, C19orf25,
C19orf33, C19orf47, C19orf48P, C19orf73, C1orf122, C1QTNF6, C20orf144, C22orf39, C2CD5, C3orf18, C3orf38, C5orf22, C8G, C8orf33, C8orf58, C8orf82, C9orf163, C9orf43, C9orf78, C9orf85, CAB39, CABYR, CACNA1G, CACNB3, CACNG6,
CAD, CALM1, CALM2, CALM3, CALR, CAMSAP2, CAMTA1, CAMTA2, CAND1, CANX, CAP2, CAPNS1, CAPRIN1, CAPRIN2, CARHSP1, CASC3, CASKIN2, CASP3, CAST, CASTOR3P, CAV1, CAVIN1, CBLB, CBX3, CBX5,
CBX8, CCAR2, CCDC102A, CCDC106, CCDC107, CCDC121, CCDC137, CCDC148, CCDC157, CCDC159, CCDC24, CCDC34, CCDC38, CCDC40, CCDC47, CCDC57, CCDC59, CCDC61, CCDC77, CCDC78, CCDC85B, CCDC85C, CCDC88A, CCDC9, CCDC97,
CCN1, CCN2, CCNB2, CCND1, CCND3, CCNG1, CCNG2, CCNI, CCNJ, CCNK, CCNL1, CCNL2, CCSAP, CCT3, CCT7, CD151, CD274, CD2BP2, CD320, CD63, CD68, CD99P1, CDC16, CDC20, CDC23,
CDC25A, CDC25B, CDC26, CDC37L1, CDC42BPB, CDC42EP2, CDC42EP3, CDC42EP4, CDC42SE1, CDC73, CDCA2, CDCA3, CDH15, CDH2, CDH24, CDK10, CDK11A, CDK11B, CDK13, CDK16, CDK2AP2, CDK5, CDK5R1, CDK5R2, CDKL5,
CDKN1B, CDKN2AIP, CDR2, CDT1, CEBPA, CEBPB, CEBPG, CELSR3, CEMIP2, CEMP1, CEND1, CENPA, CENPBD1P, CENPF, CENPL, CENPT, CEP131, CEP152, CEP164, CEP44, CEP57, CEP78, CEP89, CEP95, CERS6,
CETN3, CETN4P, CFAP20, CFAP410, CFAP418, CFAP52, CFL1, CGGBP1, CGRRF1, CHAC1, CHAC2, CHAF1A, CHCHD2, CHCHD7, CHD2, CHD3, CHD6, CHD8, CHFR, CHLSN, CHMP1B, CHMP2A, CHMP4A, CHMP6, CHPF2,
CHRAC1, CHST11, CHST2, CHSY1, CHTF18, CHTF8, CIAO3, CIB1, CIDECP1, CINP, CIRBP, CIRBP-AS1, CISD3, CIT, CITED2, CKAP5, CKS1B, CKS2, CLASP1, CLASRP, CLCF1, CLCN2, CLCN6, CLDND2, CLEC16A,
CLIC3, CLIC4, CLK1, CLN8, CLOCK, CLPX, CLTC, CLTCL1, CLU, CLUH, CNEP1R1, CNNM2, CNNM3, CNOT1, CNOT11, CNOT3, CNOT6L, CNOT7, CNOT8, CNP, CNPPD1, CNPY2, CNPY3, CNST, CNTN1,
COA1, COA5, COA6, COG8, COIL, COL18A1, COL27A1, COL4A5, COL4A6, COL5A1, COL7A1, COMMD1, COMMD3, COMMD3-BMI1, COMMD4, COMMD5, COMTD1, COP1, COPE, COPG2, COPS3, COPS4, COPS7A, COPS7B, COPS9,
COPZ1, COQ7, COQ8B, CORO1A, CORO1C, COTL1, COX10, COX20, COX5A, COX6B1, COX8A, CPEB2, CPEB4, CPPED1, CPSF1, CPSF2, CPSF3, CPSF4, CPSF6, CPSF7, CPT1C, CRACR2B, CRBN, CREB1, CREB3,
CREB3L2, CREB3L3, CREB3L4, CREBRF, CRELD1, CREM, CRIM1, CRK, CRKL, CRLF3, CRLS1, CRTC2, CRYM, CRYZL1, CS, CSAD, CSE1L, CSKMT, CSNK1G1, CSRNP1, CSRNP2, CTBP2, CTDSP1, CTNNA1, CTNNB1,
CTNS, CTPS1, CTSA, CTTN, CTTNBP2NL, CTU2, CUEDC2, CUL2, CUL4A, CUL7, CXXC5, CYB5A, CYB5D1, CYB5D2, CYB5R5, CYBA, CYC1, CYCS, CYLD, CYP1B1, CYP24A1, CYP27B1, CYP2R1, CYP51A1, CYREN,
CYSRT1, CYSTM1, CYTH2, CZIB, DACH2, DALRD3, DAP3, DAPK3, DARS2, DAZAP2, DBF4B, DBIL5P, DBN1, DBNL, DBP, DCAF10, DCAF11, DCAF15, DCAF4, DCAF5, DCAF7, DCAKD, DCBLD2, DCTN4, DCTN5,
DCTN6, DCUN1D4, DDA1, DDAH2, DDB1, DDIT3, DDIT4, DDRGK1, DDX1, DDX11, DDX39A, DDX42, DDX46, DDX49, DDX5, DDX51, DDX54, DDX55, DDX6, DEAF1, DECR2, DEDD, DELE1, DENND2C, DENND4B,
DEPDC4, DEPP1, DERA, DERL2, DGAT1, DGCR8, DGKE, DHCR7, DHDDS, DHODH, DHRS11, DHRS13, DHRS3, DHTKD1, DHX8, DIAPH1, DIAPH3, DIMT1, DIPK2A, DKFZP434J0226, DKK1, DLEU2, DLG1, DLG4, DLGAP5,
DLK2, DMAC2L, DMAP1, DMPK, DMTF1, DMWD, DMXL1, DNA2, DNAAF2, DNAAF5, DNAAF9, DNAI1, DNAI3, DNAJA1, DNAJA2, DNAJB1, DNAJB14, DNAJB2, DNAJB5, DNAJC14, DNAJC2, DNAJC21, DNAJC25, DNAJC25-GNG10, DNAJC27,
DNAJC27-AS1, DNAJC30, DNAJC4, DNAJC7, DNAJC9, DNAJC9-AS1, DNAL4, DNASE1L2, DNLZ, DNM2, DNTTIP2, DOLK, DOLPP1, DONSON, DPH1, DPH5, DPH7, DPM2, DPP3, DPP7, DPY19L3, DPY19L4, DPY30, DRAP1, DRC10,
DRC12, DRC3, DRC4, DRC8, DRG2, DROSHA, DSTN, DSTYK, DTWD1, DTX4, DUS1L, DUSP1, DUSP10, DUSP28, DUSP4, DUSP5, DUSP6, DVL2, DXO, DYNC1H1, DYNC1LI1, DYNC2I1, DYNC2I2, DYNLL1, DYNLRB1,
DYNLT2, DYNLT2B, DYNLT4, DYRK1A, DYRK1B, DYRK3, E2F3, E4F1, EARS2, EBAG9, ECD, ECE2, ECI1, EDA, EDC4, EDEM1, EDN1, EEA1, EED, EEF1A1, EEF1AKMT1, EEF1AKMT3, EEF1B2, EEF1D, EEF2,
EEFSEC, EFCAB11, EFCAB13, EFNB2, EGLN2, EHBP1L1, EHD1, EHMT1, EIF1, EIF1AD, EIF1AY, EIF2A, EIF2AK3, EIF2B1, EIF2B2, EIF2B3, EIF2B4, EIF2S1, EIF3D, EIF4A1, EIF4A2, EIF4E1B, EIF4E2, EIF4EBP1, EIF4EBP3,
EIF4G2, EIF4H, EIF5, EIF5A, EIF5B, EIPR1, ELAC2, ELAVL1, ELAVL2, ELAVL3, ELF3, ELK1, ELK4, ELMO2, ELOC, EMC6, EMC9, EMD, EME2, ENDOV, ENGASE, ENKUR, ENO1, ENO1-AS1, ENOPH1,
ENSA, ENTPD4, ENTPD6, ENTPD7, EOLA2, EP400, EP400P1, EPAS1, EPB41, EPB41L5, EPC1, EPHA2, EPHA4, EPHA7, EPHB3, EPM2AIP1, EPN1, EPS15, EPS8, EPS8L2, ERAL1, ERAP1, ERBIN, ERC1, ERC2,
ERCC1, ERCC2, ERF, ERG28, ERI2, ERI3, ERICH1, ERMARD, ERMP1, ERN1, ERRFI1, ERV3-1, ESCO1, ESR2, ESRP2, ESRRA, ETFB, ETV1, ETV5, EVI5L, EXD2, EXOSC4, EXOSC6, EXT1, EZH2,
EZR, F11R, FAABTP, FAAP100, FAAP24, FADS1, FADS2, FAHD1, FAM111B, FAM117A, FAM120A, FAM120AOS, FAM131A, FAM133B, FAM13B, FAM149B1, FAM161A, FAM162A, FAM174C, FAM201A, FAM20B, FAM219A, FAM220A, FAM227B, FAM234A,
FAM3C, FAM53C, FAM76A, FAM76B, FAN1, FANCA, FANCD2, FANCF, FANCG, FANCI, FANCM, FAR1, FASN, FASTK, FASTKD5, FAT1, FAT4, FBF1, FBH1, FBXL15, FBXL17, FBXL6, FBXL7, FBXO10, FBXO11,
FBXO17, FBXO22, FBXO24, FBXO31, FBXO36, FBXO48, FBXO5, FBXO8, FBXW2, FBXW4, FBXW5, FCHO2, FDFT1, FEM1B, FERRY3, FGD6, FGFR1, FGFR1OP2, FGL1, FHIT, FIBP, FICD, FIGN, FIMP1, FIS1,
FIZ1, FKBP10, FKBP14, FKBP1A, FKBP1A-SDCBP2, FKBP2, FKBP3, FKBP8, FKBP9, FLAD1, FLCN, FLII, FLJ21408, FLOT2, FLVCR1, FLVCR1-DT, FMNL3, FNDC3B, FNTA, FOS, FOSB, FOSL1, FOSL2, FOXA2, FOXD1,
FOXH1, FOXJ3, FOXK2, FOXN2, FOXO1, FOXO3, FOXP1, FPGS, FRA10AC1, FRMD5, FRYL, FSCN1, FSTL3, FTH1, FTL, FUBP3, FUS, FUT2BP, FUT8, FYN, FZD1, FZD2, FZD4, FZD8, G3BP1,
G6PC3, G6PD, GAA, GABARAP, GABARAPL1, GABPB1, GABPB1-IT1, GABPB2, GADD45B, GALE, GALNS, GALNT13, GALNT14, GALNT18, GALT, GAN, GANAB, GAPDH, GARIN5B, GARRE1, GAS2L3, GAS5, GATAD1, GATAD2A, GATAD2B,
GATD1, GBA1, GBA1LP, GBF1, GCN1, GDF9, GDI1, GDI2, GDPGP1, GEMIN4, GEMIN7, GEN1, GET4, GFER, GFM1, GFM2, GFPT1, GFUS, GGA2, GGA3, GGCX, GGN, GGNBP2, GID4, GINS3,
GIPC1, GIT1, GLCCI1, GLCE, GLI1, GLI4, GLIPR1L2, GLIS3, GLRA3, GLRX2, GLRX5, GLS, GLTPD2, GLUD1, GMEB2, GNA11, GNA12, GNA13, GNAZ, GNB1, GNB2, GNG13, GNL3L, GNPTG, GOLGA1,
GOLGA3, GOLGA7, GOLIM4, GOLM2, GOLPH3L, GOLT1B, GON7, GOT1, GPAA1, GPAM, GPAT3, GPATCH1, GPBP1, GPC1, GPCPD1, GPD2, GPI, GPN1, GPN2, GPR107, GPR108, GPR137, GPR137C, GPR158, GPR39,
GPRC5A, GPRC5C, GPS2, GPT, GPX1, GPX4, GRAMD1A, GRAMD2A, GRB2, GRIN2D, GRIPAP1, GRK6, GRPEL1, GSE1, GSK3A, GSK3B, GSN, GSTCD, GSTO2, GSTP1, GSTZ1, GTF2A1, GTF2A2, GTF2H3, GTF3C2,
GTF3C3, GTF3C5, GTPBP1, GTPBP3, GUCY1B1, GUK1, GUSB, GXYLT1, GYS1, H1-10, H1-10-AS1, H1-2, H1-3, H1-4, H2AC11, H2AC12, H2AC13, H2AC17, H2AC20, H2AC21, H2AC4, H2AC6, H2AJ, H2AX, H2AZ2,
H2BC11, H2BC12, H2BC17, H2BC21, H2BC4, H2BC5, H3-3A, H3-3B, H3C1, H3C10, H3C11, H3C12, H3C2, H3P6, H4C1, H4C13, H4C16, H4C2, H4C3, H4C4, H4C8, HACL1, HAGH, HAGHL, HAMP,
HAP1, HAPLN3, HAPSTR1, HASPIN, HAUS4, HAUS7, HBP1, HBQ1, HCFC1R1, HCFC2, HCG25, HCN2, HDAC10, HDAC11, HDAC3, HDAC4, HDAC7, HDGF, HDGFL2, HDLBP, HEATR1, HEATR5A, HEMK1, HEMK2, HERC1,
HERC3, HERPUD1, HES1, HES4, HES7, HEXA, HEXA-AS1, HEXIM1, HEXIM2, HEY1, HGS, HIBADH, HIF1A, HIGD2A, HINFP, HINT2, HIP1, HIRA, HIRIP3, HIVEP1, HJURP, HLTF, HMCES, HMG20A, HMGA1,
HMGB2, HMGCL, HMGCR, HMGCS1, HMGN2, HMGN3, HMOX1, HNRNPA0, HNRNPA1, HNRNPA1P10, HNRNPA2B1, HNRNPA3, HNRNPAB, HNRNPC, HNRNPD, HNRNPDL, HNRNPF, HNRNPH1, HNRNPH3, HNRNPK, HNRNPL, HNRNPLL, HNRNPR, HNRNPU, HNRNPUL1,
HNRNPUL2, HNRNPUL2-BSCL2, HOMEZ, HOOK1, HOXB9, HOXC4, HOXC5, HOXC6, HOXC9, HOXD8, HPCAL4, HPD, HPS3, HRAS, HROB, HS3ST3B1, HSD17B12, HSD3B7, HSP90AB1, HSP90B1, HSPA1L, HSPA2, HSPA5, HSPA8, HSPB6,
HSPB9, HSPD1, HSPE1, HSPE1-MOB4, HTRA2, HTT, HTT-AS, HUS1, HYAL2, HYCC1, HYKK, IARS1, IBA57, ICE2, ID1, ID2, ID3, IDH3A, IDH3G, IDI1, IER2, IER3, IER5, IER5L, IFFO1,
IFT27, IFT46, IFT56, IFT88, IGF2BP1, IGF2BP3, IGFBP4, IGHMBP2, IGSF8, IGSF9B, IK, IKBKG, IL11, IL11RA, IL4I1, IL6ST, ILK, ILKAP, IMMT, IMP3, IMPDH2, INAFM1, INCA1, INCENP, INF2,
ING1, ING5, INIP, INO80E, INPP5A, INPP5K, INPPL1, INSR, INTS1, INTS10, INTS12, INTS13, INTS14, INTS15, INTS2, INTS3, INTS4, INTS5, INTS6, IP6K1, IPO13, IPO4, IPO9, IPPK, IQCH,
IRF1, IRF2BP1, IRF2BPL, IRF3, IRF7, IRF8, IRGQ, IRS2, IRX2, IRX2-DT, ISG20, ISLR, ISOC2, IST1, ITFG1, ITFG2, ITGA3, ITGB1, ITGB1BP1, ITGB5, ITPKC, ITSN1, IVNS1ABP, IZUMO4, JADE1,
JADE2, JAG1, JAG2, JAKMIP1, JARID2, JKAMP, JMJD1C, JMJD4, JMJD6, JMJD7, JMJD7-PLA2G4B, JMJD8, JOSD1, JOSD2, JPT1, JPT2, JRK, JUN, JUNB, JUND, JUP, KANK3, KANSL2, KANSL3, KAT2A,
KAT5, KAT6A, KAT6B, KAT7, KAT8, KATNAL2, KATNBL1, KBTBD2, KBTBD3, KBTBD4, KCNAB2, KCTD10, KCTD11, KCTD15, KCTD18, KCTD2, KCTD5, KCTD7, KCTD9, KDELR1, KDM1A, KDM3A, KDM3B, KDM4A, KDM4B,
KDM5A, KDM5B, KDM5C, KDM5D, KDM6A, KDM7A, KEAP1, KHDC4, KHDRBS2, KHSRP, KIAA0232, KIAA0513, KIAA0586, KIAA0753, KIAA0930, KIAA1143, KIF15, KIF18B, KIF1B, KIF1C, KIF21A, KIF24, KIF5B, KIFC3, KIN,
KLC1, KLC2, KLF10, KLF13, KLF16, KLF4, KLF5, KLF7, KLHDC2, KLHDC3, KLHL11, KLHL12, KLHL17, KLHL25, KLLN, KMT2A, KMT2D, KMT2E, KMT5A, KMT5B, KMT5C, KNTC1, KPNA2, KPNB1, KPTN,
KRABD5, KRCC1, KREMEN1, KRI1, KRT18, KRT7, KRT8, KSR2, L2HGDH, L3HYPDH, LACTB2, LAG3, LAGE3, LAMA5, LAMB1, LAMC1, LAMP1, LAMTOR4, LANCL2, LAPTM4A, LAPTM4B, LASP1, LBH, LBX2, LCMT1,
LCORL, LDHA, LDHB, LENG1, LENG9, LETM2, LGALS1, LGMN, LGR4, LHB, LIG1, LIMS1, LIN37, LIN7C, LINC00111, LINC00273, LINC00313, LINC00324, LINC00467, LINC00471, LINC00472, LINC00473, LINC00474, LINC00862, LINC01465,
LINC01547, LINC03042, LINS1, LIX1L, LLGL1, LLGL2, LMAN2, LMBR1, LMBR1L, LMCD1, LMNA, LMNB1, LMO4, LMTK2, LMX1B, LNPEP, LNPK, LNX2, LOC100130093, LOC100130417, LOC100131655, LOC100131691, LOC100132356, LOC100133315, LOC100134368,
LOC100272217, LOC100287015, LOC100287042, LOC100287944, LOC100288842, LOC100288911, LOC100289361, LOC100289511, LOC100294362, LOC100506368, LOC100506469, LOC100506844, LOC100507217, LOC100507250, LOC100507373, LOC100507501, LOC100630918, LOC145783, LOC148413, LOC155060, LOC283194, LOC284080, LOC285484, LOC286059, LOC401052,
LOC440028, LOC440600, LOC643770, LOC644656, LOC644961, LOC646862, LOC646903, LOC648987, LOC652276, LOC728613, LOC730101, LOC81691, LPIN1, LPXN, LRATD1, LRCH4, LRFN4, LRP10, LRP6, LRPPRC, LRR1, LRRC24, LRRC28, LRRC3, LRRC47,
LRRC56, LRSAM1, LRWD1, LSM11, LSM14A, LSM14B, LSM3, LSM4, LTN1, LUC7L, LUZP1, LY6K, LYNX1, LYPLA2, LYPLAL1, LZTS2, MACO1, MACROD2, MACROH2A1, MAD1L1, MAF, MAF1, MAFA, MAFG, MAFG-AS1,
MAFK, MAGI1, MAGIX, MAIP1, MALAT1, MAMDC4, MAML1, MAML3, MAMSTR, MAN1A1, MAN2C1, MANBAL, MAP1B, MAP1LC3B, MAP2K1, MAP2K3, MAP3K11, MAP3K12, MAP3K14, MAP3K3, MAP3K4, MAP3K8, MAP3K9, MAP4K2, MAPK1IP1L,
MAPK3, MAPK6, MAPK8IP3, MAPK9, MAPRE1, MARCHF2, MARCHF3, MARCHF6, MARCHF7, MAST4, MAT2A, MATCAP1, MATCAP2, MAZ, MBD3, MBD6, MBLAC1, MBLAC2, MBOAT2, MBOAT7, MBTD1, MBTPS1, MBTPS2, MC1R, MCEE,
MCL1, MCM3, MCM3AP, MCM7, MCM8, MCMBP, MCOLN1, MCPH1, MCRIP1, MCU, MDC1, MDH1, MDK, MDM2, MDP1, ME2, MEA1, MEAK7, MECP2, MED11, MED13, MED13L, MED19, MED20, MED23,
MED29, MED30, MED4, MED7, MEF2A, MEF2D, MEGF8, MEGF9, MEIS2, MELK, MELTF, MEMO1, MEPCE, METAP2, METTL1, METTL13, METTL21A, METTL23, METTL25, METTL9, MEX3B, MEX3C, MFN2, MFSD11, MFSD12,
MGAT2, MGC16275, MGME1, MIAT, MIB2, MICALL2, MIDN, MIEF2, MIEN1, MIF4GD, MIGA2, MIIP, MINK1, MIR1292, MIR141, MIR150, MIR1538, MIR1539, MIR17HG, MIR181A2HG, MIR1908, MIR191, MIR1915, MIR1915HG, MIR200C,
MIR210, MIR210HG, MIR22HG, MIR3143, MIR3153, MIR3175, MIR3178, MIR3188, MIR3190, MIR3191, MIR3193, MIR31HG, MIR320A, MIR324, MIR3613, MIR3615, MIR3648-1, MIR3651, MIR3652, MIR3655, MIR3678, MIR3687-1, MIR3912, MIR425, MIR4258,
MIR4281, MIR4321, MIR4434, MIR4442, MIR4470, MIR4472-2, MIR4479, MIR4482, MIR4492, MIR4519, MIR4523, MIR4530, MIR4531, MIR4638, MIR4647, MIR4651, MIR4674, MIR4683, MIR4690, MIR4707, MIR4733, MIR4741, MIR4754, MIR4756, MIR4763,
MIR542, MIR636, MIR638, MIR639, MIR658, MIR663A, MIR92B, MIR935, MIRLET7B, MIRLET7I, MIS12, MIS18A, MISP, MIX23, MKKS, MKNK2, MKRN2, MLEC, MLF2, MLH1, MLLT1, MLLT10, MLLT11, MLST8, MLX,
MMAA, MMGT1, MMS19, MNT, MNX1, MOB1A, MOB3A, MOB4, MON1B, MPDU1, MPHOSPH10, MPHOSPH8, MPLKIP, MPND, MPRIP, MPV17, MPV17L2, MPZL1, MRC2, MRGBP, MRM1, MRNIP, MROH6, MROH8, MRPL1
